autophagosome maturation
Homo sapiens, Harmonizome dataset GO Biological Process Annotations 2023

The process in which autophagic vacuoles (also called autophagosomes), double-membraned vacuoles containing cytoplasmic material, undergo a stepwise maturation. The process includes fusion with both endosomal and lysosomal vesicles providing an acidic environment and digestive function to the interior of the autophagic vacuole. (Gene Ontology, GO_0097352)

Link: http://amigo.geneontology.org/amigo/term/GO_0097352
Set type: biological process
Association: gene-biological process associations from curated gene annotations
Measurement: association by literature curation

Genes (45):
ATG14, ATP2A2, BECN1, CALM1, CHMP1A, CHMP1B, CHMP2A, CHMP2B, CHMP3, CHMP4A, CHMP4C, CHMP5, CHMP6, CHMP7, CLN3, EPG5, IRGM, LAMP2, LIX1, LIX1L, MAP1LC3A, MAP1LC3B, MAP1LC3C, PIK3C3, PIK3R4,
RUBCNL, SNAP29, SNX14, STX17, TECPR1, TSG101, UBQLN1, UVRAG, VAMP7, VAMP8, VCP, VIPAS39, VMP1, VPS16, VPS33A, VPS33B, VPS4A, VPS4B, VTI1B, WIPI2
